Organism: Sus scrofa
Source: Gene Ontology annotations
Aspect: biological process
Evidence codes: IBA biological aspect of ancestor; IEA electronic annotation

Genes annotated directly (3):
- DBH (dopamine beta-hydroxylase): involved in, IBA; IEA
- TH (tyrosine hydroxylase): involved in, IBA; IEA
- INSM1 (INSM transcriptional repressor 1): involved in, IEA

GO term: norepinephrine biosynthetic process
The chemical reactions and pathways resulting in the formation of norepinephrine, a hormone secreted by the adrenal medulla, and a neurotransmitter in the sympathetic peripheral nervous system and in some tracts in the central nervous system. It is also the demethylated biosynthetic precursor of epinephrine.
Identifier: GO:0042421
Synonyms: levarterenol biosynthesis; levarterenol biosynthetic process; noradrenaline biosynthesis; noradrenaline biosynthetic process; norepinephrine anabolism; norepinephrine biosynthesis
Parent terms: is a norepinephrine metabolic process; is a catecholamine biosynthetic process
